Organism: Homo sapiens
Source: Enrichr library TargetScan microRNA 2017
Set type: predicted targets of a microRNA
Resource: http://www.targetscan.org/

Genes (1171):
A4GNT, AAK1, ABCA12, ABCD2, ABCG4, ABHD13, ABHD2, ABITRAM, ACAD11, ACAP2, ACER2, ACER3, ACHE, ACOX1, ACTC1, ACTN2, ACVR2B, ADAM17, ADAM33, ADAM8, ADAM9, ADAMTS15, ADAMTS19, ADAMTS5, ADAP1,
ADAT1, ADGRG6, ADH1B, ADH7, AFF1, AFF2, AFG2A, AGFG1, AGFG2, AGRN, AHCY, AIPL1, AJUBA, AK2, AK4, AKT2, ALG13, ALG2, AMFR, AMMECR1L, AMOT, AMZ1, ANAPC7, ANK3, ANKH,
ANKRD18A, ANKRD33B, ANKRD42, ANKS6, ANTXR1, ANXA6, AOC3, APEH, APH1A, APH1B, APLN, APOL6, APRG1, AQP6, ARFGEF2, ARG2, ARGLU1, ARHGAP31, ARHGAP44, ARL4A, ARL8B, ARMC8, ASH2L, ASPH, ASPN,
ATF7IP2, ATG2B, ATOSB, ATP12A, ATP1B4, ATP2C1, ATP6AP2, ATPAF1, ATRN, ATRX, ATXN2, ATXN3, B3GNT5, B3GNT9, BACE1, BCCIP, BCKDHB, BCL2L1, BDP1, BEGAIN, BEND3, BEND4, BET1L, BHLHE40, BIRC5,
BLTP1, BMF, BMI1, BNC2, BNIP5, BRD4, BRD8, BRI3BP, BSDC1, BTG1, C11orf16, C14orf119, C1GALT1, C1QTNF7, C21orf91, C22orf39, C4orf46, C6orf120, C6orf89, C9orf72, CA7, CABP4, CACNA1B, CACNA1D, CACNA1G,
CACNB4, CACNG8, CADM2, CALCOCO2, CALML4, CAMK2N1, CAMKMT, CAMTA1, CASP10, CASP7, CAT, CBFA2T2, CBL, CCDC14, CCDC141, CCDC144A, CCDC25, CCDC47, CCDC50, CCDC71L, CCDC93, CCND2, CCNG1, CCNT2, CCP110,
CCR6, CCSAP, CCSER1, CCZ1, CCZ1B, CD226, CD2AP, CD47, CD59, CD84, CDC23, CDC25A, CDC25C, CDC42EP4, CDC73, CDH6, CDK12, CDK14, CDK17, CDK2, CDK3, CDKL2, CELF2, CELF3, CENPW,
CEP170B, CEP85L, CERT1, CES3, CFAP44, CFAP65, CFAP97D1, CFL2, CFLAR, CHIC1, CHM, CHML, CHMP5, CHN2, CHRNA2, CHRNA3, CHRNB2, CHURC1-FNTB, CIAPIN1, CLCN7, CLDN18, CLDN2, CLDN8, CLEC12A, CLEC2D,
CLGN, CLIC2, CLIC5, CLN6, CMPK1, CNIH3, CNNM3, CNOT6L, CNP, CNTNAP2, CNTNAP3, COA5, COG6, COL11A1, COL9A2, COLEC10, COLGALT2, COMMD3-BMI1, COX11, COX15, COX18, COX19, CPAP, CPEB3, CPED1,
CR2, CRB3, CREB5, CRIM1, CRISP3, CSNK1A1, CTDSP2, CTNND1, CTSC, CTSS, CTSV, CUX1, CX3CR1, CYB5D1, CYB5D2, CYBRD1, CYLD, CYP1B1, CYP20A1, CYP26B1, CZIB, DAAM2, DBN1, DBNL, DBR1,
DBT, DCAF10, DCAF16, DCANP1, DCDC2, DCDC2B, DCLK1, DCLK3, DCLRE1C, DCP2, DCTN5, DCX, DDA1, DDHD1, DDI1, DDRGK1, DDX46, DDX5, DDX51, DDX52, DDX6, DENND11, DENR, DEPDC1, DERL3,
DESI2, DHDDS, DHH, DHX8, DIO2, DIPK1A, DISC1, DIXDC1, DMD, DNAAF19, DNAAF9, DNAJB14, DNAJB9, DNAJC10, DNAJC3, DNHD1, DNM1L, DNM2, DNMT3B, DOCK5, DOK4, DPP4, DPPA3, DPY19L1, DPY19L3,
DSEL, DTHD1, DTWD2, DUT, DYNAP, DYNLT5, E2F7, EARS2, ECE1, EDA2R, EDNRB, EEA1, EEIG2, EFHC1, EFNA5, EFR3B, EHF, EIF1AX, EIF2AK3, EIF3H, EIF4E, EIF4H, EIF5A2, EIPR1, ELAPOR2,
ELP5, EMP2, ENPP4, ENTREP2, EOGT, EP400, EPB41L4B, EPHA5, EPHA7, EPM2AIP1, ERAP1, ERBB4, ERC2, EREG, ERF, ERMN, ERMP1, EVPLL, EXD2, EXPH5, EXTL1, EYS, F5, FADS1, FAM110C,
FAM167A, FAM20A, FAM3A, FAM53C, FAM78A, FAR1, FBXO27, FBXO34, FBXO4, FBXO40, FBXO41, FBXO45, FBXW2, FBXW8, FCGR2B, FEZ1, FFAR4, FGF2, FGFR1OP2, FGL2, FHIP2A, FIGNL2, FKBP10, FLG, FLG2,
FLRT2, FLVCR1, FMN1, FMNL3, FMOD, FNTB, FPR3, FRG2C, FRMD3, FSIP1, FUT9, FXN, FXR1, FZD3, GAB3, GABRG2, GALNT4, GAS7, GATAD2A, GCC2, GCNT2, GEN1, GFI1B, GFPT1, GFRA1,
GGCX, GID8, GJC1, GJD3, GK5, GLI1, GLIS2, GLMP, GLRA2, GLS2, GNA14, GNAI3, GNAQ, GNG4, GNPDA1, GNRHR, GOLT1B, GPAT4, GPR160, GPR179, GPR65, GPR75, GRIA3, GRID1, GRIK3,
GRIN2A, GRM5, GRSF1, GYPE, H3-4, H6PD, HARBI1, HCAR1, HEATR1, HELZ, HEMK1, HEPHL1, HEY1, HHEX, HHIPL1, HHLA1, HID1, HIPK1, HLA-DMB, HM13, HMGB1, HMGCR, HMGXB4, HNRNPA0, HNRNPDL,
HRG, HS2ST1, HS3ST3B1, HSD3B7, HSPA13, HSPA6, HTR1F, IBA57, ICOSLG, IFFO2, IFNLR1, IFT57, IGFBP5, IGSF9B, IKBKB, IKZF2, IKZF4, IL1B, IL1R1, IL1RAP, IL6ST, INSL6, IP6K3, IPMK, IRAK2,
IRS1, ITGA2, ITGA4, ITGAL, ITPR2, ITSN2, IYD, JAKMIP3, KAZALD1, KCNIP2, KCNJ1, KCNJ15, KCNN3, KCP, KCTD4, KCTD8, KDM4B, KHDC4, KIAA0408, KIAA0825, KIAA1143, KIAA1549, KIF11, KIF16B, KIFC1,
KIFC2, KLHL15, KLHL20, KLHL25, KLHL27, KLHL28, KLHL34, KLHL8, KLK10, KLK2, KLK7, KMT2D, KNCN, KPNA6, KRAS, KRT20, KRT38, KRT75, KRTAP4-6, KSR1, KSR2, KTI12, LAMTOR3, LARGE1, LARP1,
LARP1B, LARP4, LGALSL, LGSN, LHFPL3, LIFR, LIG3, LIN28A, LINGO4, LIPG, LITAF, LMBR1, LMBRD1, LMOD1, LMTK2, LONP2, LONRF2, LPAR1, LPGAT1, LPIN1, LPL, LPP, LRATD2, LRRC19, LRRC27,
LRRC61, LRRTM2, LRRTM4, LSAMP, LUZP2, LYN, LYNX1, LYRM2, LYSMD3, MACROD2, MAFG, MAGEB16, MAL2, MAP2K1, MAP2K3, MAP3K1, MAP3K13, MAP4K3, MAP7, MAPKAPK3, MARCHF7, MARCKSL1, MARF1, MAST4, MAT1A,
MBNL3, MBTPS2, MCTP2, MDGA1, MDGA2, MED13, MED22, MEF2C, MEGF9, MEPE, METAP1, METTL21A, METTL4, MGLL, MIA3, MICB, MID1, MIEF2, MKX, MMP19, MOB1B, MOBP, MORC3, MPP2, MPP7,
MPZL2, MRPL10, MRPL22, MRPS27, MSH2, MSTN, MTCL3, MTF1, MTFR1L, MTHFR, MTMR8, MUC15, MUC21, MVB12B, MYBL1, MYH15, MYL9, MYLK3, MYLK4, MYO9B, MYOM3, MYRIP, MYSM1, NAA38, NACC1,
NANOG, NANOS1, NANP, NAPB, NAPEPLD, NASP, NBEA, NCAPH, NCBP1, NELFB, NEMP2, NEU3, NEUROD4, NEXN, NFIA, NFIX, NFYA, NHLH1, NIBAN1, NKIRAS2, NLGN4X, NLGN4Y, NMNAT2, NOL6, NOS3,
NPSR1, NR2C2, NR3C1, NR5A1, NRG1, NRIP3, NSD2, NSL1, NT5C2, NT5DC3, NTNG1, NTRK2, NUDCD3, NUDT11, NUDT16, NUDT19, NUDT21, NUDT4, NUDT8, NUP58, NUP98, NXPH3, NYNRIN, OAS3, OBSL1,
OCIAD1, ODF2L, OLA1, OLFML1, OLFML2A, ONECUT2, OPA1, OPCML, OR51E1, ORC4, ORMDL2, OXNAD1, P2RX7, PACRGL, PAG1, PALM, PALM2AKAP2, PAN2, PANK1, PARD3B, PARD6B, PARD6G, PAX6, PBK, PCDH19,
PCDH7, PCDH9, PCDHB14, PDAP1, PDCD11, PDE4DIP, PDE5A, PDE7B, PEA15, PELI1, PGAP1, PGM3, PGPEP1, PGR, PHC3, PHF14, PHF20, PHIP, PHRF1, PHTF2, PI15, PI4K2A, PIGK, PIM3, PIP5K1A,
PIRT, PITHD1, PKP1, PLA2G4C, PLA2G7, PLAUR, PLCXD3, PLEKHA5, PLEKHF2, PLIN1, PLXDC1, PLXNB1, PMAIP1, PMP2, POC1B-GALNT4, POLI, POLR1F, POLR3A, POLR3D, POM121, POMT2, POTEA, POTEC, POTEM, POU2F1,
PPARA, PPDPFL, PPFIA1, PPFIA4, PPIE, PPM1E, PPP1R16B, PPP2R3A, PPP3CA, PPP6C, PRICKLE1, PRIMPOL, PRKAA2, PRKAB2, PRKACB, PRKAR2B, PRKCA, PRKG1, PROSER3, PRPF40A, PRRC1, PRRX1, PRSS36, PRTG, PSD2,
PSIP1, PSMD5, PSORS1C2, PTCD3, PTER, PTGER4, PTGES, PTGS1, PTK2B, PTP4A1, PTPDC1, PTPMT1, PTPRG, PTPRQ, PTPRU, PURB, PVR, PXYLP1, QSER1, RAB22A, RAB27A, RAB2A, RAB35, RAB36, RAB39B,
RAB3IP, RABEP1, RACGAP1, RAD18, RAD21, RAD9A, RAI1, RALGAPB, RALGPS2, RANBP6, RAP2A, RAP2C, RASD2, RASSF3, RBFOX1, RBM41, RBM43, RBM8A, RBMXL1, RCN2, RD3, RDH12, REEP4, REXO4, RFX4,
RGMB, RGPD4, RGPD5, RGPD6, RGPD8, RGS4, RGS5, RGS7BP, RHEB, RIC3, RIGI, RILPL1, RIMKLA, RIMKLB, RIT1, RNASEH2C, RNF144B, RNF215, RNLS, RORA, RPAIN, RPGR, RPH3AL, RPL15, RPL28,
RPL7L1, RPP30, RPS6KA6, RPS6KB1, RPUSD2, RPUSD4, RS1, RSBN1, RSPH3, RSPO3, RTN3, S100A11P1, S100A7A, SAE1, SAMD12, SAMD4A, SAMD8, SARM1, SBK1, SC5D, SCAI, SCARF1, SCN3A, SCN3B, SDC3,
SDE2, SDR42E1, SEC23IP, SEC63, SEL1L, SELENOI, SENP7, SEPTIN10, SEPTIN3, SERBP1, SERINC5, SERPINB9, SESTD1, SET, SETX, SF3B3, SFT2D3, SFXN5, SGSM2, SGTB, SH3BGRL2, SH3PXD2B, SH3RF1, SH3TC2, SHC3,
SHISA4, SHISAL1, SIRT3, SIX4, SLC11A2, SLC12A6, SLC13A5, SLC16A10, SLC17A5, SLC1A2, SLC23A1, SLC24A2, SLC25A21, SLC25A30, SLC25A46, SLC2A10, SLC2A12, SLC30A8, SLC31A1, SLC35B3, SLC35E1, SLC35E2B, SLC35F5, SLC36A1, SLC38A1,
SLC39A1, SLC39A8, SLC4A4, SLC4A8, SLC5A7, SLC60A1, SLC6A20, SLC6A8, SLC7A11, SLC7A14, SMAD3, SNRNP48, SNTN, SNX19, SNX24, SNX29, SON, SOS1, SPAG1, SPAG16, SPATA31D3, SPATA31D4, SPIN3, SPIRE1, SPN,
SPOPL, SPRED1, SPRY1, SPRYD7, SREK1, SRP9, SRR, SRRM3, SRRM4, SSR1, ST3GAL3, ST3GAL4, ST6GALNAC3, ST8SIA1, STAC, STAG2, STAM, STAMBP, STARD4, STOML3, STON1, STS, STX11, STXBP1, SUFU,
SV2B, SYNJ1, SYNJ2, SYNJ2BP, SYNPO, SYNPO2, SYT12, SYT9, TAF8, TAL1, TANC2, TAOK1, TAPBP, TAX1BP3, TBC1D12, TBX1, TC2N, TCEA1, TCN2, TCP11L1, TEAD1, TEF, TENM1, TENM2, TENT4B,
TERF2, TEX22, TEX261, TFCP2L1, TFE3, TGFA, THAP2, THAP5, THRSP, THUMPD3, TIGAR, TIMM17A, TJP2, TLK1, TLR8, TM2D2, TMED5, TMED7, TMEM106B, TMEM135, TMEM151B, TMEM161B, TMEM177, TMEM185B, TMEM220,
TMEM231, TMEM245, TMEM41B, TMLHE, TMPO, TMPRSS12, TMTC1, TMUB2, TNFSF11, TNFSF9, TNIP3, TNRC6B, TOPBP1, TOR1AIP1, TOR1AIP2, TOX3, TPP1, TRAPPC3, TRDMT1, TRIB1, TRIM13, TRMT5, TRPC5, TRPS1, TSC22D2,
TSEN15, TSPAN14, TTC31, TTC33, TTPAL, TUBE1, UBAC2, UBASH3B, UBE2E1, UBE2G1, UBE2O, UBE2QL1, UBIAD1, UBR2, UBR5, UBTD2, UCHL5, UGT3A2, ULK2, UMPS, UNC119B, UNC5D, UNC79, UNC80, UQCRQ,
USF3, USP1, USP13, USP15, USP25, USP32, USP36, USP6, USP6NL, UTP14C, UTP25, VAC14, VAMP1, VAPA, VAV3, VAX1, VBP1, VEGFB, VGLL3, VNN2, VPS13A, VPS37A, VPS53, VSX2, VXN,
WDFY4, WDR35, WIPI2, WNT9B, WSCD2, XRRA1, YAF2, YDJC, YLPM1, YTHDC2, ZBTB1, ZBTB10, ZBTB34, ZBTB37, ZBTB39, ZBTB40, ZBTB9, ZC2HC1A, ZDHHC15, ZDHHC20, ZDHHC21, ZDHHC8, ZDHHC9, ZFAND1, ZFAND5,
ZFHX4, ZFP14, ZFP90, ZFTA, ZFX, ZFYVE27, ZFYVE28, ZHX1, ZKSCAN3, ZMIZ1, ZNF142, ZNF200, ZNF229, ZNF250, ZNF264, ZNF268, ZNF275, ZNF333, ZNF337, ZNF37A, ZNF416, ZNF445, ZNF471, ZNF501, ZNF518B,
ZNF528, ZNF529, ZNF555, ZNF557, ZNF566, ZNF576, ZNF655, ZNF678, ZNF695, ZNF704, ZNF740, ZNF746, ZNF772, ZNF780B, ZNF789, ZNF793, ZNF843, ZNF862, ZSCAN25, ZSCAN30, ZXDC

Gene list: hsa-miR-3651
